Organism: Caenorhabditis elegans
Source: WormEnrichr library Coexpression Predicted GO Molecular Function 2018
Set type: genes predicted for the term from their co-expression with genes already linked to it

Genes (63):
par-3 sup-17 mes-1 vab-1 pbrm-1 lsy-22 ced-9 wee-1.3 ceh-38 unc-71 spn-4 mex-5 wnk-1 dscc-1 usp-46 unc-61 unc-59 num-1 lat-1 orc-1 air-1 pig-1 nfyb-1 let-526 lin-54
scc-1 zipt-11 mig-5 dvc-1 cyk-4 cdc-14 puf-7 cdl-1 tbp-1 glp-1 kin-4 dcap-2 dpff-1 ani-1 mes-4 rbr-2 asd-1 aka-1 daf-18 ced-5 ced-4 ekl-4 oma-2 mbk-2 cpna-3
mex-6 egl-27 puf-6 marc-3 jmjd-2 fsn-1 kin-18 lag-1 plk-1 zyg-11 pak-2 pos-1 gld-3

Set: kinase binding (GO:0019900)
